Organism: Homo sapiens
Source: Rat Genome Database disease ontology annotations
Evidence codes: EXP inferred from experiment; IAGP association of genotype and phenotype

Genes annotated directly (1):
- CTNS (cystinosin, lysosomal cystine transporter): EXP from CTD; IAGP from OMIM; IAGP from ClinVar PMID:10444339; 7 more

Disease: Cystinosis, Late-Onset Juvenile or Adolescent Nephropathic Type
Identifier: DOID:9002714
Synonyms: Cystinosis, Intermediate
Parent terms: is a cystinosis; is a nephrotic syndrome
